GOBP_NEGATIVE_REGULATION_OF_CELL_VOLUME
Mus musculus, MSigDB 2026.2.Mm, GO biological process

negative regulation of cell volume

Exact source: GO:0045794

Members (5):
P2rx7, Kcnma1, Shank3, Ano6, Kcnn4
